Curated Gene Ontology annotations of one organism
Evidence codes: ISS sequence or structural similarity

protein homodimerization activity (molecular function, GO:0042803)
- hemF (Oxygen-dependent coproporphyrinogen-III oxidase): enables, ISS

ribonucleoside triphosphate phosphatase activity (molecular function, GO:0017111)
- ETA_06920 (Inosine/xanthosine triphosphatase): enables, ISS

cytoplasm (cellular component, GO:0005737)
- mtfA (Mlc titration factor A): located in, ISS

Organism: Erwinia tasmaniensis Et1/99
